Organism: Rattus norvegicus
Source: Gene Ontology annotations
Aspect: biological process
Evidence codes: IBA biological aspect of ancestor; IDA direct assay; IEA electronic annotation; IMP mutant phenotype; ISO sequence orthology

Genes annotated directly (14):
- Glrx3 (glutaredoxin 3): involved in, ISO
- Myh7 (myosin heavy chain 7): involved in, ISO
- Myh6 (myosin heavy chain 6): acts upstream of or within, ISO | involved in, ISO
- Ifng (interferon gamma): involved in, IDA PMID:1900518
- Myl4 (myosin, light chain 4): involved in, ISO
- Slc9a1 (solute carrier family 9 member A1): involved in, IMP PMID:21659487
- Myl2 (myosin light chain 2): involved in, IDA PMID:15331360
- Pebp1 (phosphatidylethanolamine binding protein 1): involved in, IDA PMID:16608915
- Myl3 (myosin light chain 3): involved in, IEA; ISO
- Chga (chromogranin A): involved in, IDA PMID:22459152
- Pde5a (phosphodiesterase 5A): involved in, IMP PMID:17606845
- Grk2 (G protein-coupled receptor kinase 2): acts upstream of or within, ISO | involved in, IBA
- Adm (adrenomedullin): involved in, IDA PMID:19520650
- Slc8a1 (solute carrier family 8 member A1): acts upstream of or within, ISO | involved in, IBA

Genes annotated directly: acts upstream of or within, ISO (8):
Atp2a2, Atp1a2, Gaa, Prkca, Atp1a1, Pln, Cav1, Csrp3

Further genes annotated to more specific terms (8):
Adra1a, Adra1b, Adrb1, Adrb2, Atp2b4, Nos1, Nos3, Ryr2

GO term: regulation of the force of heart contraction
Any process that modulates the extent of heart contraction, changing the force with which blood is propelled.
Identifier: GO:0002026
Synonyms: cardiac inotropy; heart inotropy
Parent terms: is a regulation of heart contraction; is a regulation of biological quality
Child terms with annotated genes: regulation of the force of heart contraction by chemical signal (7); regulation of the force of heart contraction by cardiac conduction (2); positive regulation of the force of heart contraction (5); negative regulation of the force of heart contraction (1)
